Organism: Homo sapiens
Source: Enrichr library GO Biological Process 2026
Set type: genes annotated to a Gene Ontology biological process
Resource: http://www.geneontology.org/

Genes (109):
FARP1, CDH6, GJC1, DBNL, VSIG10, DNER, CDH4, PCDHB10, SLITRK6, TLN2, SHANK2, AMOT, SLITRK1, NRCAM, NLGN4Y, CDH22, CDH3, CDH10, GPM6A, EGFLAM, BDNF, KIRREL3, ACHE, PCDHB16, CDH19,
PLXNB3, CLDN3, NLGN1, PCDHB11, TJP1, PLXNB1, RYK, PLXNA2, CDH12, PCDHB9, ADGRL3, CAPZA1, DSG1, ZDHHC2, CLDN5, PTEN, NLGN3, AKAP5, CDK5, OPHN1, FSCN1, PCDHB5, PCDHB3, LIM2, NLGN2,
FN1, SDK1, TLN1, DSCAM, CDH5, SH3BP1, RAB29, PKP4, CDH7, ITGA6, PCDHB13, PLXNC1, CDH13, TRPV4, CDH20, CDHR3, SDK2, PLXNA4, DRD1, CDH24, POU4F1, GRHL2, PCDHB2, NRXN2, PCDHB6,
CDH26, SPOCK2, CLDN19, MYO9A, GJA4, CDH2, FZD5, FLRT3, SHANK3, GRIA1, CDH1, NRXN1, FLCN, VMP1, PCDHB4, CDH8, NLGN4X, DRD2, PLXNA3, CDH15, RHOA, CDH11, PCDHB14, PLXND1, CDC42,
PARD6B, ADGRF1, MAPT, DNM3, CDH17, PLXNA1, CDH9, CDH18, PLXNB2

Set: Cell Junction Assembly (GO:0034329)
